5S rRNA binding
Candida albicans SC5314, Gene Ontology annotations

Binding to a 5S ribosomal RNA, the smallest RNA constituent of a ribosome.

Identifier: GO:0008097
Parent terms: is a rRNA binding
Aspect: molecular function
Evidence codes: IBA biological aspect of ancestor; IEA electronic annotation

Genes annotated directly (3):
- PZF1 (Pzf1p): enables, IEA
- CAALFM_C205750WA (uncharacterized protein): enables, IBA
- RPL5 (60S ribosomal protein uL18): enables, IBA
